Organism: Homo sapiens
Source: MSigDB 2026.2.Hs, KEGG MEDICUS pathways

Members (49):
- ACTN1 (actinin alpha 1)
- ACTN4 (actinin alpha 4)
- COL1A1 (collagen type I alpha 1 chain)
- COL1A2 (collagen type I alpha 2 chain)
- COL2A1 (collagen type II alpha 1 chain)
- COL4A1 (collagen type IV alpha 1 chain)
- COL4A2 (collagen type IV alpha 2 chain)
- COL4A3 (collagen type IV alpha 3 chain)
- COL4A4 (collagen type IV alpha 4 chain)
- COL4A5 (collagen type IV alpha 5 chain)
- COL4A6 (collagen type IV alpha 6 chain)
- COL6A1 (collagen type VI alpha 1 chain)
- COL6A2 (collagen type VI alpha 2 chain)
- COL6A3 (collagen type VI alpha 3 chain)
- COL6A5 (collagen type VI alpha 5 chain)
- COL6A6 (collagen type VI alpha 6 chain)
- COL9A1 (collagen type IX alpha 1 chain)
- COL9A2 (collagen type IX alpha 2 chain)
- COL9A3 (collagen type IX alpha 3 chain)
- FERMT1 (FERM domain containing kindlin 1)
- FERMT2 (FERM domain containing kindlin 2)
- FERMT3 (FERM domain containing kindlin 3)
- FLNA (filamin A)
- FLNB (filamin B)
- ITGA1 (integrin subunit alpha 1)
- ITGB1 (integrin subunit beta 1)
- LAMA1 (laminin subunit alpha 1)
- LAMA2 (laminin subunit alpha 2)
- LAMA3 (laminin subunit alpha 3)
- LAMA4 (laminin subunit alpha 4)
- LAMA5 (laminin subunit alpha 5)
- LAMB1 (laminin subunit beta 1)
- LAMB2 (laminin subunit beta 2)
- LAMB3 (laminin subunit beta 3)
- LAMB4 (laminin subunit beta 4)
- LAMC1 (laminin subunit gamma 1)
- LAMC2 (laminin subunit gamma 2)
- LAMC3 (laminin subunit gamma 3)
- LIMS1 (LIM zinc finger domain containing 1)
- LIMS2 (LIM zinc finger domain containing 2)
- PARVA (parvin alpha)
- PARVB (parvin beta)
- PARVG (parvin gamma)
- PTK2 (protein tyrosine kinase 2)
- PXN (paxillin)
- SRC (SRC proto-oncogene, non-receptor tyrosine kinase)
- TLN1 (talin 1)
- TLN2 (talin 2)
- VCL (vinculin)

Gene set: KEGG_MEDICUS_REFERENCE_INTEGRIN_ALPHA1BETA1_SIGNALING
Pathway Definition from KEGG: (COL,LAM) -> ITGA1+ITGB1 -> (Adaptor,FAK,Src). Integrin alpha1beta1 signaling. Pathway ID: N01987. Pathway type: Reference. Pathway class: nt06548 Integrin signaling.
Exact source: N01987
